hsa-miR-1
Homo sapiens, Harmonizome dataset MiRTarBase microRNA Targets

Link: http://mirtarbase.mbc.nctu.edu.tw/php/detail.php?mirtid=MIRT000389
Set type: microRNA
Association: target gene-microRNA associations from low-throughput or high-throughput microRNA targeting studies
Measurement: association by data aggregation

Genes (836):
SPC24, DMTN, PSME1, KANK2, CAND1, HOOK1, SH3PXD2B, UBAC2, CCDC88C, C6orf118, C1orf56, MCM3, GPAA1, GJB3, CAMK2G, FLNA, RGN, AXL, KIF2A, AGMAT, GNA13, TPM2, EXOC3, HSP90B1, FLOT2,
ESYT1, PRSS21, SELENOH, GPX1P1, H3-5, MYO1A, DNAJB1, PTMAP7, LIFR, SOX5, UTRN, PYGB, DDTL, SNRNP35, BTC, ISG20, NOTCH2, GTF2H1, SFI1, DRAP1, ANP32E, TLCD3A, CTTN, HNRNPA3, TKT,
NXT2, GTF3C6, PTPN22, CALM2, EMP3, GJA1, SLC29A1, H1-10, C12orf57, CCDC22, UHMK1, OARD1, IPO9, CTBP1, MAN1B1, RPRD2, PLEKHH2, MYO3B, SLC25A1, DDX50, PRKCE, LGALS1, RRP36, POM121, ADAM12,
MRE11, CA3, MKI67, POLRMT, GNRHR, ABHD11, COPB1, BCAS4, GAK, ETNK1, PSMG1, YWHAZ, SLC44A1, ZNF568, SCN3A, KLK12, WDR33, FUBP3, CAPN1, ZNF579, SYNE2, RIN1, OSBPL10, UNC13D, B4GALT1,
MCM2, H3-3B, TRA2B, GOLGA7, CD44, PXYLP1, RAP1B, PLEKHB2, PPP2R5A, HNRNPU, SEMA4D, MOBP, AKAP4, MET, ZNF264, SMARCA2, FOXN4, BAX, LARP4, CCSAP, GNG5, GPAT4, OAT, BCKDHB, PFDN1,
CCDC124, HIF3A, ANP32B, ELMOD2, PLPP2, H3C15, POLD1, HSD17B8, CDCP1, SH3TC2, GPD2, IPO8, RABL2B, MYOCD, SYMPK, ZNF561, AHNAK2, ERICH3, H3C2, PWP1, EDF1, YWHAQ, MTHFS, ARHGAP29, PPP2R2A,
NCAPG, NCS1, CCDC134, UBR5, MXD4, DPY30, HPS4, MTHFD2, MOV10, HDAC2, ITGA1, HERC5, DPY19L1, YTHDC1, EIF4G1, TPSD1, PIGS, MRFAP1, DNAAF5, RAB11FIP2, B3GNT2, G3BP2, IFI44, OSBPL7, RFC5,
GSTO1, HNRNPA1, RBM28, ZBTB9, UHRF1, TWF1, SMARCB1, NUP160, CDC42, SLC27A4, KNCN, CCL2, FHDC1, FRG1, PGD, SLC25A30, PARD6B, TAGLN2, SKIC3, SYNPO2L, PLCXD2, CBY2, PLGRKT, TMEM106C, BAG5,
GATA4, RAB27B, PPIB, MOB4, TRAPPC3, MTMR12, PNN, RRM1, PDCD4, H3-4, PKD1L1, IL11, AP1S3, MYO18A, CXCL3, ABCC1, LHX4, RCOR2, SRSF9, SSR1, HCN2, ABCB6, CXCL8, FBXO33, YTHDF2,
ATP6V1C1, MIER1, BMP7, DDT, SEC23IP, ANKRD29, RO60, CAD, WLS, PPP4R3A, PSG3, RFT1, FBXO45, EHMT2, GNAI1, CEBPZ, IFT52, ARG1, KIF5B, CCND1, PAFAH1B3, PSG6, SDC4, CALM3, SFN,
CPSF1, GNB1, F2RL1, TELO2, THAP2, POLR2I, IFIT3, SAC3D1, ABHD12, CBX5, DOLPP1, HNRNPD, CDC42BPB, RAB39B, RNF213, CPOX, SLC35A5, KDELR1, CD2AP, SYTL2, NR5A2, FRMD7, SFXN1, REDIC1, BLCAP,
SNX6, FNDC3A, BDNF, INTS6, CORO1C, S100G, GNPNAT1, SRSF5, CDK14, PRKAG1, GNAI2, SRRM1, CLEC1A, CCL14, AGTRAP, DNAJC10, PREX1, LGALS3BP, CTBP2, RSF1, P3H3, DBN1, ANKRD17, STXBP3, CLXN,
CXCL1, DRC10, DDX60, TRPM6, MCM7, FBN1, SOX6, NT5E, MEF2A, COIL, PICALM, PLXNA4, ZNF48, LRRC8B, ANKIB1, PLK2, IP6K2, HADH, ELP1, SLC75A1, UGGT2, ARF4, P3H4, SEC11C, CHAF1B,
GNAI3, RPP40, KLHL3, ARCN1, RAB34, AKR1D1, GOLPH3, SUSD1, LRRC8C, ABCC4, PCDH7, DTX1, SMARCA1, ATP6V0A1, PTBP2, TMEM68, MARCKS, CDH4, FLNB, TPM3, FAM167A, RNF138, CRIP2, ACADVL, USP33,
ANP32A, IQGAP3, F11R, FILIP1, POLR2K, CERS2, H3C13, SEPTIN6, NELFCD, PPM1H, CAST, NHSL3, COTL1, SLC25A19, TIMP3, MECR, HMOX1, FADD, RAB30, UNC45A, SHE, IFIT2, ETV7, SAMD15, MCM6,
RSRC2, ACTB, HACL2, PQBP1, AKAP12, TUBB2B, SEMG2, STK24, PRDX2, WDR11, UGT8, NUAK1, PLXDC2, TMCC1, SPINK1, TNS4, H1-5, H2AC20, CNN3, MDC1, LCA5L, CRELD2, CSRP1, MACROD1, NAT14,
ABCB5, ASH2L, ZNF799, DEFB125, CTDNEP1, DDX6, RFC2, ZC3H11A, CEBPA, SLC25A22, DPP7, ARHGEF18, ZNF638, L1CAM, ITGA6, FADS1, ARPC5, BRI3BP, ABCB7, CTSC, PAX3, AP1B1, RGS17, ADAMTSL4, PACS2,
TTC17, FABP3, EXOC2, RCC2, PARVA, WDFY1, NPTN, HSD17B11, RASSF1, MON2, ITGB4, PTMA, LIPC, SRSF4, PLEKHG2, NCAPD3, ACTC1, ORC3, GATA6, LIMS1, EHMT1, ATP13A1, MPRIP, DSG2, CDH13,
HDAC4, AIM2, MFN2, FLNC, TLR4, HNRNPH1, MTX1, HIGD1A, AIFM2, S100A16, KCNN4, PGM2, PNP, PLS1, COL12A1, IL6, MYO1B, PDE12, DGKH, LRRC8A, ATP6V1E1, ATL3, AFAP1, ALG3, UNC119B,
PSAT1, OCIAD2, SEC16A, PGRMC2, ZNF384, FERMT2, IST1, AP3D1, WASF2, MIA2, LNPEP, KAT2A, DCTPP1, AMZ1, LZTFL1, CEP295, TSHR, TMX1, LIN7C, HSPD1, CHMP2A, XPNPEP3, SGK3, NXPH2, VPS53,
SNAPIN, POGK, SIN3A, GCH1, ARMC10, MMS22L, KCND1, PTBP1, CCDC170, PHLDB2, MATR3, CACNA2D1, PTPN1, SRI, CAPG, DDX42, POM121C, TRPS1, SOS2, FBXO22, ECHS1, LCP1, EMD, PLCB3, GSDME,
SREK1, EFTUD2, FMNL3, RABL2A, ATP6V1B2, FTSJ1, LRRC8D, FANCI, THY1, PPA2, TRIM9, TPD52L2, TBCD, IGFBP7, CDH2, UBA6, NDUFS4, MINPP1, KCNE1, MAP4K2, TMSB4X, SMARCC1, JUP, CDK9, NRP1,
MGC27345, CDK4, ARID2, TWF2, RRBP1, GNB2, CAVIN2, G6PD, MSH2, GNAT2, IMPDH1, FNDC3B, SRSF6, AP2S1, CBX2, KLHDC4, NETO2, DYNC1LI1, IRF2BPL, KCNJ2, FUBP1, NOP53, UNC93B1, GPR137C, G3BP1,
ACTN1, SPRY2, EGFR, ITGA3, NUP210, SHTN1, SLC39A3, CHRAC1, NOC2L, MCAM, PPIA, COPG1, HIPK3, DROSHA, CD109, AP3B1, PIM1, DOK6, SLC39A14, SRXN1, ACTN4, PRKG2, ARF3, GCFC2, IL27RA,
SPRING1, EDRF1, PI16, ALDH2, FN1, KDM2B, EFR3A, COMMD2, BRDT, UST, BRPF3, TBC1D9, LEMD3, RIPK2, ACP2, TRIM26, CLTC, SIGMAR1, TDP1, LRWD1, RABGAP1L, ADPGK, NBL1, CXCL2, NSUN4,
CAPRIN1, KLHL42, AGRN, NXN, PDLIM7, CD63, CBR4, AP1S1, ANXA2, F2, SYNE1, PXDN, SNAI2, NT5C1B, PLS3, AP1M1, PIGT, H3C14, UGGT1, SLBP, EPB41L4B, SEC61A1, HYI, HACD2, XPO6,
TMOD3, TRPA1, VAMP7, LRP1, SLC16A9, XPOT, DKK1, RBM47, PDIA3, CETN3, SERP1, SMIM14, RBM39, PSIP1, EML3, COQ6, CUL4B, TSPAN19, MAGEB3, ZBTB6, MAST4, HCN4, EPB41L2, ODR4, HERC2,
TIGD4, SEC62, NUP50, CSTF3, NOTCH3, IFIT1, ZNF326, MMD, S100A11, FOLR1, AMDHD1, SMC4, GATA3, LMNB1, POLA2, MYG1, SOX9, CLCN3, CNOT12, SUGP1, RASSF5, EML4, PDCD10, HACD3, CNIH4,
INPP5F, RABEPK, OSTF1, TRIM24, ANGPTL4, CCDC180, MCM5, GIMAP4, MME, SRF, CHST11, CHSY1, EEIG1, UBE2I, BCL6B, DHX15, TMEM87A, TRPM4, SUCLA2, CLDN12, RALB, SDR39U1, ACTA1, SRSF7, CSNK2A2,
GPR83, LONP2, ATP6V1A, HSPA4, TASOR, SSNA1, MCM4, PTAR1, ANKFY1, PIR, CENPF, FIG4, RBM12B, KIF2C, ERMN, EIF4E, NIFK, TAT, FGFR2, DDX5, ZNF280C, OXTR, SP1, TPM4, CPSF3,
OASL, RRM2, THBS1, TRIM2, E2F5, REM2, VASP, KRT75, SLC25A10, PTPMT1, LASP1, DCAKD, KIF4A, FAM81A, SH3BGRL3, HS2ST1, RIMS2, CAP1, HNRNPA1L2, LETM1, SLC26A7, SH2D4A, PTPRD, DCUN1D1, TSPAN4,
PAXBP1, GPC1, CCDC102A, ORMDL2, RHOC, PACSIN3, PLXNB2, DHRS1, MRC2, RXFP1, PRIMA1, PPP1R16A, EDN1, GNPDA2, HP1BP3, ISG15, GLI2, NAB1, APEH, ZNF207, CALR, HAND2, CALM1, FMNL2, PSG9,
TPM1, ATP2B4, MPDU1, PPARG, ADAR, CHAMP1, ZNF622, FBLN2, CRYGS, RBM42, RAPGEF2, SYPL1, ARGLU1, HINT2, CDC42SE1, PROCR, SCAF11, SERPINB5, ANPEP, SRGAP1, OXCT1, BCAP29, VMP1, MAD2L1, UBTF,
CYP20A1, FOXP1, ALG2, RBBP5, MSH6, PTPRF, CNOT6, COPZ1, ARID1A, MRPL19, HSD3B7
